microRNA set: cardiolipin metabolic process (GO:0032048)
Species: Homo sapiens
Database: miEAA, GO Annotations indirect mature

microRNAs (25):
hsa-let-7c-5p, hsa-miR-100-3p, hsa-miR-103a-2-5p, hsa-miR-125a-5p, hsa-miR-141-3p, hsa-miR-155-5p, hsa-miR-218-5p, hsa-miR-26b-5p, hsa-miR-3187-3p, hsa-miR-335-5p, hsa-miR-338-3p, hsa-miR-4435, hsa-miR-4691-5p, hsa-miR-4701-5p, hsa-miR-4778-3p, hsa-miR-548s, hsa-miR-588, hsa-miR-652-3p, hsa-miR-6749-3p, hsa-miR-6752-3p, hsa-miR-6756-3p, hsa-miR-6792-3p, hsa-miR-6875-3p, hsa-miR-7113-3p, hsa-miR-9-3p
